# cerebrotendinous xanthomatosis

Organism: Mus musculus
Source: Alliance of Genome Resources disease annotations
Evidence codes: IEA electronic annotation

A xanthomatosis that is characterized by a deficiency in the production of the bile acid, chenodeoxycholic acid that has material basis in homozygous or compound heterozygous mutation in the CYP27A1 gene, which encodes sterol 27-hydroxylase, on chromosome 2q35.

Associated genes (1):
- Cyp27a1 (cytochrome P450, family 27, subfamily a, polypeptide 1): implicated via orthology, IEA based on CYP27A1 (Hsa)

Identifier: DOID:4810
Synonyms: cerebral cholesterinoses; cerebral cholesterinosis; cerebrotendinous xanthomatoses; cholestanol storage disease; CTX; Van Bogaert Scherer Epstein disease
Parent terms: is a lipid metabolism disorder; is a xanthomatosis
